Organism: Homo sapiens
Source: Harmonizome dataset GO Biological Process Annotations 2015
Set type: biological process

Genes (43):
USF1, DMTN, KANK1, ADRA2A, SERPINE1, F2, REG3A, F7, THBS1, THBD, VTN, PTPRJ, SELP, NFE2L2, HPSE, F12, SERPINF2, PRKCE, F2R, TGFBR2, CPB2, PLEK, APOH, HRG, SOX15,
CD36, CAPN3, PLG, ENPP4, FOXC2, HBEGF, HOPX, PDPN, ANO6, RREB1, INSL3, HRAS, TLR4, REG3G, MYOD1, ARFGEF1, F3, MYLK

Gene list: positive regulation of wound healing
Any process that increases the rate, frequency, or extent of the series of events that restore integrity to a damaged tissue, following an injury. (Gene Ontology, GO_0090303)
Link: http://amigo.geneontology.org/amigo/term/GO:0090303
